Organism: Homo sapiens
Source: Harmonizome dataset DISEASES Text-mining Gene-Disease Association Evidence Scores
Set type: disease
Association: gene-disease associations from automated text-mining of biomedical literature
Measurement: association by text-mining

Genes (210):
GAA, G6PC1, PYGM, SLC37A4, PYGL, PYGB, PHKA2, GBE1, AGL, PFKM, AMPD1, PHKB, PHKG2, PHKA1, GYG1, PGAM2, GYS1, PRKAG2, SLC37A2, LAMP2, GCG, SLC37A3, BPGM, GANAB, SLC37A1,
PGAM1, GYS2, PHKG1, G6PC3, GANC, SLC2A2, DNASE1L1, M6PR, PRKAG3, INS, PGK1, HNF1A, CPT2, PFKP, FBP1, PGM1, RBCK1, UGT3A2, FBP2, INSC, PIK3C2A, GPRIN2, UGT2A1, NGLY1, UGT2A3,
UGT3A1, EPM2A, ACP3, CCDC40, ACACB, PAPSS1, PPA1, GALK1, BTD, DMD, MGAM, UGT2B28, NHLRC1, PLBD2, ENO3, PRKAB1, GNGT1, SRSF4, DGUOK, ZFP64, MB, NSUN2, PC, LAMA2, GYPE,
RBPMS, ALB, OTC, PRKAA2, PRMT6, MATR3, AMPD3, SI, PRAMEF20, ACE, ACADM, CAV3, ABCA3, U2AF2, SEMA6A, IMMT, GPAA1, ALPG, ALPP, ALPL, MSTN, ST6GALNAC1, TAP1, GGT1, CS,
PPAT, LPL, DECR1, GABRE, UGT2B11, CSF3, UGT2B10, MIR130B, UGP2, ETFDH, TPM3, UGT2B15, MYH6, ASS1, GLDC, PFKL, SPTB, APRT, DUOX1, AMY1C, IDUA, AMY1A, AMY1B, UGT2B4, UGT2B17,
MAN2B1, CARM1, THOP1, DUOX2, MYH7, CAMP, FTCD, ACP2, IDS, SHOC2, GNPAT, GSK3A, PCCB, YY1, TPM1, GOT2, ATP2A1, INSR, PRMT1, MYOT, RYBP, IL6ST, RORA, MIR214, LDB3,
SLC25A13, ROBO2, ANO5, LDHAL6B, SCP2, CKAP5, GAMT, DLL1, HTR1F, LDHAL6A, CKMT1A, AK1, AIM2, CKMT2, POU1F1, TFEB, CKMT1B, OGDH, CHGA, GK, MPV17, MLX, SULT2B1, CLCN1, ID3,
IGF2R, CKB, GBA1, GALNS, LDHC, CNBP, LATS1, CA7, CHIT1, LDHB, SDF4, HAS1, FOS, FKRP, ROBO1, UMOD, MCOLN1, GLS, CKM, BMPR2, CTSD, GNE, APOB, SRSF1, MTM1,
SCN4A, SLC17A5, PPARGC1A, GALT, YWHAQ, DES, CCNA2, HPRT1, MYLK, PPT1

Gene set: glycogen metabolism disorder
A carbohydrate metabolism disorder that is characterized by abnormal accumulation or depletion of liver glycogen. (Human Disease Ontology, DOID_0050728)
